GO term: monoacylglycerol biosynthetic process
Species: Rattus norvegicus
Database: Gene Ontology annotations
Description: The chemical reactions and pathways resulting in the formation of monoacylglycerol, any ester of glycerol in which any one of its hydroxyl groups has been acylated with a fatty acid, the other being non-esterified.
Identifier: GO:0006640
Synonyms: monoacylglycerol anabolism; monoacylglycerol biosynthesis; monoacylglycerol formation; monoacylglycerol synthesis; monoglyceride biosynthesis; monoglyceride biosynthetic process
Parent terms: is a monoacylglycerol metabolic process; is a acylglycerol biosynthetic process
Aspect: biological process
Evidence codes: IEA electronic annotation; ISO sequence orthology; ISS sequence or structural similarity

Genes annotated directly (7):
- Dgat2 (diacylglycerol O-acyltransferase 2): involved in, ISS; IEA; ISO
- Pla2g4a (phospholipase A2 group 4A): involved in, ISS; ISO
- Dgat1 (diacylglycerol O-acyltransferase 1): involved in, ISS; ISO
- Mogat3 (monoacylglycerol O-acyltransferase 3): involved in, ISO
- Mogat2 (monoacylglycerol O-acyltransferase 2): involved in, IEA; ISO
- Awat2 (acyl-CoA wax alcohol acyltransferase 2): involved in, IEA; ISO
- Dgat2l6 (diacylglycerol O-acyltransferase 2-like 6): involved in, IEA; ISO
